# regulation of glycolytic process

Organism: Caenorhabditis elegans
Source: Gene Ontology annotations
Aspect: biological process
Evidence codes: IBA biological aspect of ancestor

Any process that modulates the frequency, rate or extent of glycolysis.

Genes annotated directly: involved in, IBA (4):
- aakg-2 (CBS domain-containing protein)
- aakg-1 (CBS domain-containing protein)
- aakg-4 (CBS domain-containing protein)
- aakg-3 (CBS domain-containing protein)

Identifier: GO:0006110
Synonyms: regulation of glycolysis involved in cellular glucose homeostasis
Parent terms: is a regulation of purine nucleotide catabolic process; is a regulation of generation of precursor metabolites and energy; is a regulation of carbohydrate catabolic process; is a regulation of ATP metabolic process
Regulates: regulates glycolytic process
